VPS33B (Homo sapiens): relations recorded in curated interaction databases

VPS33B interacts with ABLIM1 (BioGRID) [PMID 29778605]; AKAP11 (BioGRID) [PMID 29778605]; ANK3 (BioGRID) [PMID 29778605]; AP3D1 (BioGRID) [PMID 21411634]; APP (BioGRID) [PMID 21832049]; ARFGAP2 (BioGRID) [PMID 29778605]; ARFGEF3 (BioGRID) [PMID 29778605]; ARHGEF12 (BioGRID) [PMID 29778605]; ARHGEF2 (BioGRID) [PMID 29778605]; ATG16L1 (BioGRID) [PMID 37689310]; ATG4C (BioGRID) [PMID 29778605]; ATG9A (BioGRID) [PMID 34369648]; ATP6V1B1 (BioGRID) [PMID 22939629]; BRAP (BioGRID) [PMID 29778605]; C1orf198 (BioGRID) [PMID 29778605]; C9orf78 (BioGRID) [PMID 35241646]; CABLES1 (BioGRID) [PMID 29778605]; CAMSAP1 (BioGRID) [PMID 29778605]; CAMSAP2 (BioGRID) [PMID 29778605]; CAMSAP3 (BioGRID) [PMID 29778605]; CCDC138 (BioGRID) [PMID 29778605]; CCDC18 (BioGRID) [PMID 29778605]; CCDC186 (BioGRID) [PMID 29778605]; CCDC22 (IntAct/BioGRID) [PMID 28514442, 29778605, 33961781]; CCDC88A (BioGRID) [PMID 29778605].
VPS33B interacts with CCSER2 (BioGRID) [PMID 29778605]; CDC42 (BioGRID) [PMID 31871319]; CDC5L (IntAct/BioGRID) [PMID 20467437]; CEP128 (BioGRID) [PMID 29778605]; CEP131 (BioGRID) [PMID 29778605]; CEP152 (BioGRID) [PMID 29778605]; CEP170B (BioGRID) [PMID 29778605]; CEP350 (BioGRID) [PMID 29778605]; CEP44 (BioGRID) [PMID 29778605]; CEP83 (BioGRID) [PMID 29778605]; CFTR (IntAct) [PMID 36012204]; CHMP3 (BioGRID) [PMID 33961781]; CHMP5 (BioGRID) [PMID 29778605]; CKAP2 (BioGRID) [PMID 29778605]; CLTB (BioGRID) [PMID 21411634]; CNOT1 (BioGRID) [PMID 29778605]; COLGALT2 (IntAct/BioGRID) [PMID 28514442, 33961781]; COMMD1 (IntAct/BioGRID) [PMID 28514442, 33961781]; COMMD6 (IntAct/BioGRID) [PMID 28514442, 33961781]; CSPP1 (BioGRID) [PMID 29778605]; CTNND1 (BioGRID) [PMID 29778605]; CUEDC2 (BioGRID) [PMID 29778605]; CYLD (BioGRID) [PMID 29778605]; DDX39B (BioGRID) [PMID 22939629]; DDX3X (BioGRID) [PMID 29778605].
VPS33B interacts with DHX36 (BioGRID) [PMID 29778605]; DNMBP (BioGRID) [PMID 29778605]; DYNLT1 (BioGRID) [PMID 28718761]; EDC3 (BioGRID) [PMID 29778605]; EGFR (IntAct/BioGRID) [PMID 22677173]; EIF3L (BioGRID) [PMID 29778605]; EIF4ENIF1 (BioGRID) [PMID 29778605]; ELP4 (BioGRID) [PMID 29778605]; ENTR1 (BioGRID) [PMID 29778605]; FARP1 (BioGRID) [PMID 35831314]; GOLGA5 (BioGRID) [PMID 29778605]; GRIPAP1 (BioGRID) [PMID 29778605]; GTPBP1 (BioGRID) [PMID 29778605]; H3C13 (BioGRID) [PMID 29778605]; H3C14 (BioGRID) [PMID 29778605]; H3C15 (BioGRID) [PMID 29778605]; HACD3 (BioGRID) [PMID 29778605]; HDAC2 (BioGRID) [PMID 30737378]; HECW2 (BioGRID) [PMID 24163370]; HELLS (BioGRID) [PMID 29778605]; HGS (BioGRID) [PMID 21411634]; HM13 (BioGRID) [PMID 29778605]; IFT57 (BioGRID) [PMID 29778605]; ITPRID2 (IntAct/BioGRID) [PMID 26186194, 28514442, 33961781]; KIAA0753 (BioGRID) [PMID 29778605].
VPS33B interacts with KIF14 (BioGRID) [PMID 29778605]; KIF1B (IntAct/BioGRID) [PMID 28514442, 33961781]; LAMP1 (IntAct/BioGRID) [PMID 29568061]; LAMTOR1 (BioGRID) [PMID 34079125]; LMO7 (BioGRID) [PMID 29778605]; LSG1 (BioGRID) [PMID 29778605]; LYG2 (IntAct/BioGRID) [PMID 28514442, 33961781]; LZTS2 (BioGRID) [PMID 29778605]; MAP3K20 (IntAct/BioGRID) [PMID 21900206]; MAP4K4 (BioGRID) [PMID 29778605]; MAPK8IP2 (IntAct/BioGRID) [PMID 21900206]; MATN4 (IntAct/BioGRID) [PMID 28514442, 33961781]; MIA3 (BioGRID) [PMID 29778605]; MOB2 (BioGRID) [PMID 37536630]; MOB4 (BioGRID) [PMID 37536630]; MOSPD3 (BioGRID) [PMID 33961781]; MPHOSPH9 (BioGRID) [PMID 29778605]; MTCL2 (BioGRID) [PMID 29778605]; MTMR7 (IntAct/BioGRID) [PMID 25659891, 27880917]; MYC (BioGRID) [PMID 29467282]; N4BP1 (BioGRID) [PMID 29778605]; NAA30 (BioGRID) [PMID 29778605]; NAA35 (BioGRID) [PMID 29778605]; NBAS (BioGRID) [PMID 29778605]; NCKAP5L (BioGRID) [PMID 29778605].
VPS33B interacts with NCOA7 (BioGRID) [PMID 29778605]; NIN (BioGRID) [PMID 29778605]; NINL (BioGRID) [PMID 28718761]; NME3 (BioGRID) [PMID 29778605]; NTRK1 (BioGRID) [PMID 25921289]; OCIAD1 (BioGRID) [PMID 32877691]; OFD1 (BioGRID) [PMID 29778605]; PCM1 (BioGRID) [PMID 29778605]; PEX5 (BioGRID) [PMID 29778605]; PHLDB2 (BioGRID) [PMID 29778605]; PIBF1 (BioGRID) [PMID 29778605]; PIP (BioGRID) [PMID 33961781]; PLEKHA4 (BioGRID) [PMID 31091453]; PLEKHA5 (BioGRID) [PMID 29778605]; PLEKHG1 (BioGRID) [PMID 29778605]; PLOD3 (BioGRID) [PMID 33961781]; PPFIA1 (BioGRID) [PMID 29778605]; PPFIBP1 (BioGRID) [PMID 29778605]; PPP1R13B (BioGRID) [PMID 29778605]; PPP1R9B (BioGRID) [PMID 29778605]; PRKD2 (BioGRID) [PMID 33961781]; PSMD11 (BioGRID) [PMID 29778605]; PSMD12 (BioGRID) [PMID 29778605]; PSMD3 (BioGRID) [PMID 29778605]; PSMD6 (BioGRID) [PMID 29778605].
VPS33B interacts with PTBP3 (IntAct) [PMID 22575643]; PTPN1 (BioGRID) [PMID 32877691]; RAB11A (BioGRID) [PMID 34079125, 37232246]; RAB21 (BioGRID) [PMID 29778605]; RAB4A (BioGRID) [PMID 34079125]; RAB7A (BioGRID) [PMID 34432599]; RABEP1 (BioGRID) [PMID 29778605]; RABL6 (BioGRID) [PMID 29778605]; RASSF8 (BioGRID) [PMID 29778605]; RBM27 (BioGRID) [PMID 29778605]; RET (BioGRID) [PMID 29778605]; RFFL (BioGRID) [PMID 30659120]; RHOD (BioGRID) [PMID 31871319]; RHOG (BioGRID) [PMID 31871319]; RHOH (BioGRID) [PMID 31871319]; RHOT2 (BioGRID) [PMID 32877691]; RMDN3 (BioGRID) [PMID 32877691]; RND3 (BioGRID) [PMID 31871319]; RPF2 (BioGRID) [PMID 29778605]; RPS6 (BioGRID) [PMID 29778605]; SEC22B (BioGRID) [PMID 29778605]; SEPTIN2 (BioGRID) [PMID 29778605]; SF3B3 (BioGRID) [PMID 22939629]; SIPA1L1 (BioGRID) [PMID 29778605]; SLC6A15 (BioGRID) [PMID 29778605].
VPS33B interacts with SLMAP (BioGRID) [PMID 29778605]; SMG7 (BioGRID) [PMID 29778605]; SNW1 (IntAct/BioGRID) [PMID 20467437]; SNX29 (BioGRID) [PMID 29778605]; SNX5 (BioGRID) [PMID 22939629]; SPICE1 (IntAct/BioGRID) [PMID 26638075, 29778605]; SSX2IP (BioGRID) [PMID 29778605]; STAU1 (BioGRID) [PMID 30948266]; STX6 (BioGRID) [PMID 34079125]; STX7 (IntAct/BioGRID) [PMID 23918659, 34079125]; SYNE1 (BioGRID) [PMID 29778605]; SYNE2 (BioGRID) [PMID 29778605]; TBC1D31 (BioGRID) [PMID 29778605]; TDRD3 (BioGRID) [PMID 29778605]; TEX2 (BioGRID) [PMID 29778605]; TEX9 (BioGRID) [PMID 29778605]; TFRC (BioGRID) [PMID 34709727]; TGOLN2 (IntAct/BioGRID) [PMID 29568061]; TIPARP (BioGRID) [PMID 35439318]; TMF1 (BioGRID) [PMID 29778605]; TNIP1 (IntAct/BioGRID) [PMID 25416956, 26871637, 32296183]; TRIM28 (BioGRID) [PMID 29955894]; TRIM67 (BioGRID) [PMID 36215168]; TTK (BioGRID) [PMID 29778605]; TUBA1B (BioGRID) [PMID 29778605].
VPS33B interacts with UBE2N (BioGRID) [PMID 22939629]; UCHL3 (BioGRID) [PMID 22939629]; UFD1 (BioGRID) [PMID 22939629]; UPF2 (BioGRID) [PMID 29778605]; USP47 (BioGRID) [PMID 29778605]; UVRAG (BioGRID) [PMID 18552835]; VIPAS39 (IntAct/BioGRID) [PMID 16189514, 19109425, 20190753, 22677173, 22939629, 23901104 and 8 more]; VPS29 (BioGRID) [PMID 22939629]; VPS35 (BioGRID) [PMID 22939629]; VPS41 (IntAct/BioGRID) [PMID 19109425, 23918659]; VPS51 (BioGRID) [PMID 29778605]; VPS53 (BioGRID) [PMID 29778605]; WASF2 (BioGRID) [PMID 35271311]; WASHC2A (BioGRID) [PMID 29778605]; YWHAB (IntAct/BioGRID) [PMID 24255178]; ZC3H7A (BioGRID) [PMID 29778605]; ZMAT2 (BioGRID) [PMID 29778605].
VPS33B is in a complex with VIPAS39 (IntAct/CORUM) [PMID 14681455, 23918659, 26463206, 27555442, 29778605].